CDKL2 IDG kinase ARCHS4 coexpression
Homo sapiens, Enrichr library ARCHS4 IDG Coexp

Set type: genes whose expression correlates most with the named gene across public RNA-seq samples
Resource: http://amp.pharm.mssm.edu/archs4

Genes (299):
AC002429.5, ANK3, SYT16, SMIM17, LNPK, HSPA12A, TTC3, APBB1, CFAP36, PNMA2, TRIM2, RALGPS1, USP11, B4GAT1, PNMA8A, GRIA2, GDAP1, SNAP91, SGIP1, LONRF2, C1QTNF2, TBKBP1, HSD11B1L, GRM5, TUBB2A,
ST8SIA2, LEMD1, KCNK3, ANK2, CDH4, CRMP1, CALM2, RORB, SEPTIN3, PRELID2, KIF5C, STMN1, ATAT1, ST8SIA3, GNAL, UCHL1, ZC3H6, GRM7, KIF3A, CNIH2, NCAM1, PPFIA2, RP11-5A11.1, RP11-515E23.1, ANKRD46,
RHOT1P1, NDFIP1, NSG2, CCNO, ATP6V0A1, CREG2, PCLO, CTD-3018O17.5, RP11-638I2.10, SYT1, KCNT2, MAP2, AUTS2, GNG2, EPM2AIP1, FSD1L, TMOD2, CXADR, SPATA7, VSTM2A, GNAO1, VWA5B1, NTRK3, CALY, ZNF771,
CDH18, PGM2L1, PTPRA, DPYSL5, HMGB1P31, SYNGR3, LRP12, DYNC2H1, XPR1, PSD3, TUBA1A, HMGN5, FXYD6, CFAP44, C2orf81, SLC25A27, MORN4, SCN3B, CTNNA2, DCLK1, TNKS, CDKN2D, NDRG4, GSTA4, NGRN,
KCNA1, HPCAL4, DPYSL2, CHCHD6, TSPAN7, RP11-170N16.1, C11orf87, TANC2, BEX4, SLC4A10, DLGAP1, SCN1A, MAP1B, STMN2, CAMTA1, NOL4, NLGN3, STMN4, CSRNP3, CNKSR2, RUFY3, SRGAP3, DPCD, KCTD16, MAGEH1,
TUSC3, DPP6, PRSS40A, KIAA1549, TP53BP1, GAP43, EPHA6, ELMOD1, PTPN5, STK3, MPP2, MAGI2, TMEM59L, MYEF2, PAK3, RBFOX1, CADM2, SPATA21, AC156455.2, ASTN1, RGS7BP, SCOC, CLVS2, DLG2, RAB6A,
DDX25, ADGRA1, MYO16, RALYL, PLPPR4, NOTO, DYNLT2B, RTN4, RTN3, MAPT, FZD3, LY6H, NMNAT2, KIF21A, PGAP4, CDH8, PTPRO, FAM81B, LPAL2, GPR12, RP11-568G11.4, RIC3, EML1, SVOP, TMEM178B,
KLC1, CACNB4, ZC2HC1A, BSCL2, RFX3, PODXL2, TMEM14A, DOCK3, DNER, GDAP1L1, REEP1, FAM13C, NOVA1, TMEM35A, TRIM9, DNM3, RP3-403A15.5, SHC3, PAICSP1, BCLAF3, SPRED3, ARNT2, GABARAPL2, RASAL2, GET1,
RIMS2, FRMPD4, BEX5, KIF1B, GABRA4, CAMKV, FEZ1, ALG9, LRP1B, RTN1, FRRS1L, ANKS1B, SLC22A9, ATL1, ATP6V1G2, NALCN, KIF3C, ZIC1, PAK5, APLP1, GABRA3, DNAJC6, CDH7, FAXC, HSPA4L,
YIPF4, SV2C, ENO2, SYT11, GRIA3, RP4-539M6.19, ELAVL2, SCRN1, PPP1R9A, MAP6, WSB1, UBE2QL1, ELAVL4, KALRN, CDKL3, ZBTB8B, ELAVL3, ZNF233, BEX1, FAM229B, C18orf32, BMS1P10, KIFAP3, LSAMP, MAPK10,
RIMKLA, NREP, ABI2, GABRB1, CNTN1, FAM167A, TERF2IP, WASF1, GABRG2, AGBL4, BMERB1, XKR4, TUBB2B, JPT1, BLCAP, NAP1L3, SERINC1, PREPL, TTLL7, ARMH4, SARAF, PPP2R2B, BEX2, RP11-158M2.6, MLLT11,
STXBP1, GNG3, FUT9, YWHAQ, CAMK1G, RAB3A, SLITRK1, PHYHIPL, TM2D3, SCN3A, RUVBL2, ZCCHC12, HSP90AA5P, CENPH, NEFL, SCN2A, ARX, SULT4A1, TMEM130, BRINP1, LRRC7, CELF4, ADGRB3, NDN
